gel phase of interstitial matrix
Danio rerio, Gene Ontology annotations

Hydrogel filling the interstitial extracellular matrix space. Composed of proteoglycans such as hyaluronan and lectin-binding proteoglycans, SPOCK proteoglycans and small leucin-rich proteoglycan (SLRP).

Identifier: GO:0140150
Parent terms: is a external encapsulating structure; part of interstitial matrix
Aspect: cellular component
Evidence codes: IEA electronic annotation

Genes annotated directly: located in, IEA (7):
spock3, spock1, ognb, epyc, spock2, chadlb, chadla
